# GO0006754 atp biosynthetic process

Organism: Mus musculus
Source: miEAA, miRWalk GO mature

microRNAs (19):
mmu-let-7b-5p, mmu-miR-122-5p, mmu-miR-124-3p, mmu-miR-149-5p, mmu-miR-15a-5p, mmu-miR-181a-5p, mmu-miR-190a-5p, mmu-miR-19b-3p, mmu-miR-205-5p, mmu-miR-24-3p, mmu-miR-26a-5p, mmu-miR-301b-3p, mmu-miR-30e-5p, mmu-miR-34b-5p, mmu-miR-362-5p, mmu-miR-425-5p, mmu-miR-541-5p, mmu-miR-7b-5p, mmu-miR-9-5p
